organic anion transport (GO:0015711)
Caenorhabditis elegans, WormEnrichr library Coexpression Predicted GO Biological Process 2018

Set type: genes predicted for the term from their co-expression with genes already linked to it

Genes (131):
cpz-2, vhp-1, Y47G6A.5, pdfr-1, lfe-2, nep-2, mlk-1, pgp-11, unc-13, acy-3, npr-28, pgp-10, tat-2, tdo-2, unc-36, hlh-11, sulp-7, snf-3, pde-4, ccch-1, mef-2, itr-1, eat-6, pgp-3, syx-2,
camt-1, gpd-3, pah-1, gtl-1, lin-18, trak-1, acy-4, nkb-1, haf-9, nhx-8, B0303.11, gcp-2.1, smp-2, unc-9, ppm-2, K02F3.2, bar-1, F26A3.4, pept-3, fbl-1, plc-1, C31H5.6, tom-1, saeg-1, tmem-135,
fshr-1, mrp-1, cyp-33C7, nhx-4, klf-1, C04E12.4, madf-9, gpa-12, vha-5, Y4C6B.2, C01C4.3, kcc-1, pxl-1, jun-1, avr-15, got-1.2, mca-2, exc-5, F21D12.3, cpna-1, sma-10, Y70G10A.3, soc-2, hif-1, aex-1,
dlk-1, unc-49, slo-2, zipt-2.1, ncr-1, sta-2, ZC190.4, catp-1, bas-1, egl-10, nhl-1, pde-6, kin-29, lgc-50, inx-16, mans-2, gba-1, kin-1, abts-3, egl-15, adt-2, acl-7, clp-4, vha-6, sma-4,
Y32F6A.4, prk-1, pcp-1, gpcp-1, ace-2, ceh-18, fbxl-1, tax-6, twk-8, tpa-1, dcar-1, mbl-1, kcc-2, catp-7, aat-5, pbo-4, F56F10.1, nkb-3, gcy-28, gon-2, haf-4, mgl-2, kin-2, prdh-1, pmt-1,
R07E3.1, swt-1, egl-8, unc-14, unc-43, ckr-2
